Organism: Rattus norvegicus
Source: Gene Ontology annotations
Aspect: biological process
Evidence codes: IEA electronic annotation; IEP expression pattern; ISO sequence orthology

Genes annotated directly (8):
- Nfkb1 (nuclear factor kappa B subunit 1): acts upstream of or within, ISO
- Grin2a (glutamate ionotropic receptor NMDA type subunit 2A): involved in, IEP PMID:19958814; IEA
- P2rx7 (purinergic receptor P2X 7): acts upstream of or within, ISO
- Pde12 (phosphodiesterase 12): involved in, ISO
- Grin2b (glutamate ionotropic receptor NMDA type subunit 2B): involved in, IEP PMID:19958814; IEA
- Riok3 (RIO kinase 3): involved in, IEA; ISO
- Ifnb1 (interferon beta 1): involved in, IEP PMID:15661832; IEA; ISO
- Gria1 (glutamate ionotropic receptor AMPA type subunit 1): involved in, IEP PMID:19958814

Further genes annotated to more specific terms (17):
Dhx9, Oas3, Irf1, Oas1a, Zcchc3, Mul1, Ifih1, Rig1, Irf3, Sting1, Mavs, Zc3hav1, Pqbp1, Tlr3, Camp, Ciita, Cgas

GO term: cellular response to dsRNA
Any process that results in a change in state or activity of a cell (in terms of movement, secretion, enzyme production, gene expression, etc.) as a result of a double-stranded RNA stimulus.
Identifier: GO:0071359
Synonyms: cellular response to double-stranded RNA
Parent terms: is a response to dsRNA; is a cellular response to nitrogen compound
Child terms with annotated genes: cellular response to exogenous dsRNA (18)
